Set: Progesterone Receptor-Positive Breast Cancer
Species: Homo sapiens
Database: Harmonizome dataset DisGeNET Gene-Disease Associations
Link: https://www.disgenet.org/browser/0/1/0/C4733094
Set type: disease
Association: gene-disease associations curated from genetic association studies
Measurement: genetic association by data aggregation from genome-wide association and other genetic association studies

Genes (28):
- ESR1 (estrogen receptor 1)
- WSB1 (WD repeat and SOCS box containing 1)
- TERT (telomerase reverse transcriptase)
- ESR2 (estrogen receptor 2)
- ERBB2 (erb-b2 receptor tyrosine kinase 2)
- ERCC2 (ERCC excision repair 2, TFIIH core complex helicase subunit)
- STAT1 (signal transducer and activator of transcription 1)
- RAB25 (RAB25, member RAS oncogene family)
- XRCC4 (X-ray repair cross complementing 4)
- PRL (prolactin)
- FGFR2 (fibroblast growth factor receptor 2)
- STC2 (stanniocalcin 2)
- BRCA1 (BRCA1 DNA repair associated)
- ATM (ATM serine/threonine kinase)
- RBM38 (RNA binding motif protein 38)
- PTP4A2 (protein tyrosine phosphatase 4A2)
- PSCA (prostate stem cell antigen)
- IRS2 (insulin receptor substrate 2)
- SPRR1A (small proline rich protein 1A)
- CRB3 (crumbs cell polarity complex component 3)
- ADAM29 (ADAM metallopeptidase domain 29)
- PTK2B (protein tyrosine kinase 2 beta)
- PGR (progesterone receptor)
- KLF5 (KLF transcription factor 5)
- SLCO1B1 (solute carrier organic anion transporter family member 1B1)
- ABCG2 (ATP binding cassette subfamily G member 2 (JR blood group))
- AR (androgen receptor)
- PRRC2A (proline rich coiled-coil 2A)
